Set: extracellular matrix part
Species: Homo sapiens
Database: Harmonizome dataset GO Cellular Component Annotations 2015
Description: Any constituent part of the extracellular matrix, the structure lying external to one or more cells, which provides structural support for cells or tissues; may be completely external to the cell (as in animals) or be part of the cell (as often seen in plants). (Gene Ontology, GO_0044420)
Link: http://amigo.geneontology.org/amigo/term/GO:0044420
Set type: cellular component

Genes (123):
- FBLN1 (fibulin 1)
- VWA1 (von Willebrand factor A domain containing 1)
- COL5A2 (collagen type V alpha 2 chain)
- USH2A (usherin)
- MATN2 (matrilin 2)
- LAMB2 (laminin subunit beta 2)
- PRSS12 (serine protease 12)
- LTBP1 (latent transforming growth factor beta binding protein 1)
- AMTN (amelotin)
- TNC (tenascin C)
- THBS2 (thrombospondin 2)
- SMOC2 (SPARC related modular calcium binding 2)
- SMC3 (structural maintenance of chromosomes 3)
- TNR (tenascin R)
- TIMP2 (TIMP metallopeptidase inhibitor 2)
- ITGB1 (integrin subunit beta 1)
- NTN4 (netrin 4)
- ODAM (odontogenic, ameloblast associated)
- COL4A2 (collagen type IV alpha 2 chain)
- FBN2 (fibrillin 2)
- CD151 (CD151 molecule (Raph blood group))
- EFEMP2 (EGF-like fibulin extracellular matrix protein 2)
- HMCN1 (hemicentin 1)
- LAMB4 (laminin subunit beta 4)
- NID2 (nidogen 2)
- CCDC80 (coiled-coil domain containing 80)
- ANG (angiogenin)
- ENTPD1 (ectonucleoside triphosphate diphosphohydrolase 1)
- ITGA6 (integrin subunit alpha 6)
- TINAG (tubulointerstitial nephritis antigen)
- MFAP2 (microfibril associated protein 2)
- SERPINF1 (serpin family F member 1)
- FBN1 (fibrillin 1)
- LAMC1 (laminin subunit gamma 1)
- FREM1 (FRAS1 related extracellular matrix 1)
- COL28A1 (collagen type XXVIII alpha 1 chain)
- MFAP1 (microfibril associated protein 1)
- COL1A2 (collagen type I alpha 2 chain)
- LUM (lumican)
- COL17A1 (collagen type XVII alpha 1 chain)
- COL18A1 (collagen type XVIII alpha 1 chain)
- NPNT (nephronectin)
- COLQ (collagen like tail subunit of asymmetric acetylcholinesterase)
- DLG1 (discs large MAGUK scaffold protein 1)
- DAG1 (dystroglycan 1)
- ADAMTSL5 (ADAMTS like 5)
- COL8A2 (collagen type VIII alpha 2 chain)
- EGFLAM (EGF like, fibronectin type III and laminin G domains)
- COL3A1 (collagen type III alpha 1 chain)
- LAMA2 (laminin subunit alpha 2)
- LAMA3 (laminin subunit alpha 3)
- LAMA4 (laminin subunit alpha 4)
- ERBIN (erbb2 interacting protein)
- TIMP1 (TIMP metallopeptidase inhibitor 1)
- LAMB3 (laminin subunit beta 3)
- APLP1 (amyloid beta precursor like protein 1)
- ALB (albumin)
- LAMA1 (laminin subunit alpha 1)
- COL2A1 (collagen type II alpha 1 chain)
- ANXA2 (annexin A2)
- LAMC3 (laminin subunit gamma 3)
- THBS4 (thrombospondin 4)
- COL4A1 (collagen type IV alpha 1 chain)
- TNXB (tenascin XB)
- COL8A1 (collagen type VIII alpha 1 chain)
- SNCA (synuclein alpha)
- RUNX1 (RUNX family transcription factor 1)
- GRIN1 (glutamate ionotropic receptor NMDA type subunit 1)
- NID1 (nidogen 1)
- COL1A1 (collagen type I alpha 1 chain)
- PAPLN (papilin, proteoglycan like sulfated glycoprotein)
- VWA2 (von Willebrand factor A domain containing 2)
- COL7A1 (collagen type VII alpha 1 chain)
- DST (dystonin)
- FBLN5 (fibulin 5)
- PTPRZ1 (protein tyrosine phosphatase receptor type Z1)
- SMOC1 (SPARC related modular calcium binding 1)
- HSPG2 (heparan sulfate proteoglycan 2)
- TIMP3 (TIMP metallopeptidase inhibitor 3)
- COL5A1 (collagen type V alpha 1 chain)
- LAD1 (ladinin 1)
- FN1 (fibronectin 1)
- ENTPD2 (ectonucleoside triphosphate diphosphohydrolase 2)
- COL27A1 (collagen type XXVII alpha 1 chain)
- CASK (calcium/calmodulin dependent serine protein kinase)
- MFAP5 (microfibril associated protein 5)
- THSD4 (thrombospondin type 1 domain containing 4)
- ELN (elastin)
- FRAS1 (Fraser extracellular matrix complex subunit 1)
- COL11A1 (collagen type XI alpha 1 chain)
- COL11A2 (collagen type XI alpha 2 chain)
- FREM2 (FRAS1 related extracellular matrix 2)
- LOXL1 (lysyl oxidase like 1)
- COL14A1 (collagen type XIV alpha 1 chain)
- MFAP4 (microfibril associated protein 4)
- FGF9 (fibroblast growth factor 9)
- COL12A1 (collagen type XII alpha 1 chain)
- EGFL6 (EGF like domain multiple 6)
- CDH8 (cadherin 8)
- ADAMTS10 (ADAM metallopeptidase with thrombospondin type 1 motif 10)
- NTN1 (netrin 1)
- LOXL2 (lysyl oxidase like 2)
- COL15A1 (collagen type XV alpha 1 chain)
- RELL2 (RELT like 2)
- LAMB1 (laminin subunit beta 1)
- TGFBI (transforming growth factor beta induced)
- COL4A6 (collagen type IV alpha 6 chain)
- COL4A3 (collagen type IV alpha 3 chain)
- AGRN (agrin)
- ADAMTS1 (ADAM metallopeptidase with thrombospondin type 1 motif 1)
- ACHE (acetylcholinesterase (Yt blood group))
- P3H2 (prolyl 3-hydroxylase 2)
- SPARC (secreted protein acidic and cysteine rich)
- SLC1A3 (solute carrier family 1 member 3)
- COL4A5 (collagen type IV alpha 5 chain)
- FREM3 (FRAS1 related extracellular matrix 3)
- ITGB4 (integrin subunit beta 4)
- LAMA5 (laminin subunit alpha 5)
- MMRN2 (multimerin 2)
- COL5A3 (collagen type V alpha 3 chain)
- LAMC2 (laminin subunit gamma 2)
- COL4A4 (collagen type IV alpha 4 chain)
- VWC2 (von Willebrand factor C domain containing 2)
